Organism: Homo sapiens
Source: ChEA3, ARCHS4 co-expression library
Content: the 300 genes whose expression follows the factor's most closely across public RNA-seq samples

Co-expressed genes (300):
LMNB1, RCC2, HNRNPAB, SMARCC1, CHAF1A, SSRP1, TMPO, USP7, SUPT16H, ILF3, INCENP, CDCA5, UBTF, HNRNPA3, ANP32A, LARP1, KIFC1, SERBP1, HNRNPD, ARHGAP11A, HNRNPU, KPNB1, NCAPD2, SFPQ, MCM3,
CDC25A, HNRNPA2B1, TCF3, MYBL2, CHD4, EIF3A, HCFC1, BAZ1B, FANCI, MCM7, TPX2, HNRNPUL1, NCAPG2, SMC4, TACC3, SMC1A, NCAPH, RAD21, BUB1B, RRM2, TRIM28, TOPBP1, DHX9, PCNA, TIMELESS,
NUP153, SMC2, NSD2, HNRNPL, XRCC5, PRPF8, CKAP5, CNOT1, YBX1, PARP1, ELOCP4, NMTRS-TGA3-1, IGHD1-1, IGHD1-14, IGHD1-20, IGHD1-26, IGHD1-7, IGHD1OR15-1A, IGHD1OR15-1B, IGHD2-21, IGHD4-11, IGHD4-17, IGHD4-23, IGHD4-4, IGHD4OR15-4A,
IGHD4OR15-4B, IGHD5-12, IGHD5-18, IGHD5-24, IGHD5-5, IGHD5OR15-5A, IGHD5OR15-5B, IGHD6-13, IGHD6-19, IGHD6-25, IGHD6-6, IGHD7-27, IGHVIII-22-2, TRBD1, TRDD1, TRDD2, TRDD3, TRIM60P10Y, SEPHS1, KRTAP5-14P, IGHD3OR15-3A, IGHD3OR15-3B, ELOCP13, RRP1B, SYNCRIP,
NSD1, TICRR, PABPC1, YWHAEP2, KHDRBS1, MTND3P3, HDGF, TSPY21P, SP1, U2AF2, KIF11, IGHD2OR15-2A, IGHD2OR15-2B, TSPY16P, MCM6, ELOCP9, TAF15, IPO5, KIF15, SRSF1, CDY8P, MCM4, HNRNPA1, HNRNPM, CDCA2,
PAICS, E2F8, DAZAP1, SF3A1, MTND3P20, XPO1, HASPIN, KDM3B, CDCA8, NUP205, NCAPG, KDM1A, FUS, TFDP1, KIF4A, HJURP, NASP, CCNA2, FOXM1, HSPD1, E2F1, ANAPC1, HMMR, ACSS1, FEN1,
BUB1, NONO, TUBB, GATAD2A, SNRNP200, EIF3C, JPT2, WDHD1, NUP210, MSH6, SF1, ZNF367, IGKV2D-36, CBX2, MCM5, DTL, NOLC1, SKA3, TCF20, SRRT, HMGB1, RPA1, PA2G4, LMNB2, CRIPTOP1,
NPM1, ATAD2, PRKDC, RACGAP1, ACIN1, EIF4B, DDX46, DEK, EEF1A1, HMGB2, LIG1, PSIP1, USP1, NUSAP1, TOP1, GLYR1, USP9YP24, MEPCE, ELOCP10, ELOCP34, RBM12, PRPF19, CBX1, BRK1P2, SMG7,
HNRNPF, SF3B3, SMARCA4, CAD, TRIM71, SF3B2, TCF19, EIF2AK1, CBX3, G3BP1, NAP1L1, IGF2BP1, TRRAP, HSP90AB1, SMARCD1, HIRA, SMARCD2, IGHVII-67-1, SAE1, LSM14A, POLA1, SPAG5, KIF2C, QSER1, LRPPRC,
RMI2, WDR82, BPTF, DHFR, HNRNPUL2, IPO7, ASPM, MAZ, CKAP2L, CSE1L, ZNF217, DDX21, UHRF1, PBX2, CDC6, PPP6R1, XPO7, NOP9, IGF2BP3, CDCA7L, TRPC1, ORC1, HNRNPA0, PRRC2A, DDX42,
NUCLEOLIN, PLK4, CPSF7, MCM10, E2F3, CCNF, LSM14B, SETD1A, EP300, UBE2V1P7, ADNP, POM121, ZCCHC3, ELOCP17, TUBA1B, RBMY2UP, HMGB3, RBPMS2, UTP20, EEF2, APPL2, GCN1, DIAPH1, HUWE1, NUP50,
ARID1A, SUZ12, CHD8, RCC1, PPM1G, GTF3C4, KIF23, RBM15B, NEMP1, MSH2, POLE, ESPL1, DDX11, JARID2, UBE2K, FBXO5, BLM, CENPU, YLPM1, NCAPD3, NOP14, PATZ1, DNMT3B, ZBED4, PPP1R8

Transcription factor: CTCF (CCCTC-binding factor)
